Organism: Homo sapiens
Source: Enrichr
Each entry lists marker genes of a cell type.

B3GAT1, BTLA, CXCR5, PDCD1, ICOS (T Helper cell:Tonsil)
CD4, CXCR3, IFNG, CD3G, CD3E, CD3D (T Helper1 (Th1) cell:Peripheral Blood)
IL17A, IL17RA, CD4, MCAM, CD3G, CCR6, CD3E, CD3D (T Helper17 (Th17) cell:Peripheral Blood)
IL4, CD4, CD3G, CD3E, CCR4, CD3D (T Helper2 (Th2) cell:Peripheral Blood)
CD4, IL2RA, CD8A, CD3G, CD3E, CD3D (T cell:Artery)
UCHL1, CD8A, CD3G, CD3E, CD3D (T cell:Blood)
CD4, IL2RA, CD8A, CD3G, CD3E, CD68, CD3D, FOXP3 (T cell:Lung)
CD4, CD8A, CD3G, CD3E, CD3D (T cell:Lymphoid Tissue)
CD5, CD4, CD8A, CD3G, THY1, CD3E, CD3D (T cell:Thymus)
CD4, CD8A, CD3G, CD3E, CD3D (T cell:Thyroid)
PTPRC, ALCAM, PECAM1, ENG, THY1, CD34 (Unrestricted Somatic Stem cell:Embryo)
NT5E, ALCAM, ENG, THY1, CD34, CD44 (Unrestricted Somatic Stem cell:Undefined)
UPK1B, KRT5, S100P, DHRS2, NECTIN4, TP63 (Urothelium cell:Kidney)

Collection: CellMarker Augmented 2021
